Arcuate hypothalamic nucleus
Mus musculus, Enrichr library Allen Brain Atlas

Set type: genes expressed above or below the brain average in a brain structure
Resource: http://www.brain-map.org/

Up-regulated or higher (301):
Acer3, Adam29, Adamts1, Adat1, Adat2, Adcy5, Adcy6, Ager, Agrp, Aimp2, Aldh1l2, Alpk1, Amigo2, APOBEC3B, Arhgap36, Armcx3, Arpc1b, As3mt, Asb4, Asb6, Atg16l2, Atpaf2, Avp, Avpr1a, Baiap2l2,
Baz2b, Bcl2l14, Bcl3, Birc5, Brd3, Brd8, Btla, C10ORF54, C14ORF119, C14ORF79, C19ORF47, C2ORF49, C2ORF68, C4ORF17, C4ORF51, C8ORF37, C9ORF64, Camsap1, Cbln4, Cbx5, Ccdc15, Ccl25, Ccn4, Ccnb1, Cd109,
Cd300c, Cd4, Cd63, Cd9, Cdk20, Cdx2, Cfd, Cited1, Clca1, Clcc1, Cldn4, Clec4g, Cnih3, Cnn2, Col4a5, Col5a2, Coq8b, Crabp1, Crip1, Cst11, Csta1, Ctss, Cul7, Dclre1b, Dctd,
Ddx55, Degs2, Derl2, Dio2, Dlx1, Dlx2, Dpm3, Dync2h1, E2f2, Efhd1, Elof1, Emg1, Epyc, Erp29, Esr1, Esyt3, F3, Fads1, Fbxo8, Fcgr2b, Fcrla, Fezf1, Fgf23, Frg1, Frzb,
Fscn3, Fzd5, G3bp1, Galm, Gatc, Gbp6, Gca, Gcc1, Gdpd2, Gdpd3, Ggcx, Ghrh, Ghsr, Gjb5, Glod5, Golph3l, Golt1a, Gpc3, Gpc4, Gpx3, Hacd4, Haus4, Ppox, Hemgn, Hemk1,
Hes7, Hnf4a, Hoxd10, Hsd3b7, Igsf1, Il13ra1, Il17b, Il17re, Il4, Irx4, Isl1, Islr, Itgam, Itgb6, Kctd14, Kdm4c, Kiss1, Krt31, Lad1, Lamb2, Lca5l, Lias, Lin54, Lman1l, Lox,
Lrch2, Lrp5, Lrrc18, Lztfl1, Mael, Magel2, Mcm4, Mdk, Meox2, Mettl8, Mia2, Mkln1, Mlc1, Mmaa, Mrgprx2, Msto1, Mtm1, Mycbp, Mycbpap, NAT6, Nkain4, Nlrx1, Nol3, Npy, Nr5a1,
Nt5dc2, Nubp2, Nxn, Oas3, Odad1, Odad4, Omp, Opn4, Or13j1, Otp, Oxt, P2ry14, Parp10, Parp12, Parp4, Parp9, Pcdhb14, Pdgfc, Pdgfd, Pdia3, Pdik1l, Pear1, Pgr, Plac8l1, Plagl1,
Plcd1, Plek2, Plxnc1, Polq, Pomc, Prkd3, Prkn, Prpf3, Prss41, Psma8, Psmd4, Ptger3, Pts, Rabl2, Rbbp6, Retn, Rfx7, Rgs1, Rin2, Ripk3, Rnh1, Rnps1, Rpl18a, Rps10, Rps12,
Rps6ka6, Rps7, Rpusd3, Rreb1, Rybp, Ryr3, S100a6, Sap18, Scnn1a, Scnn1g, Sdc2, Sdc4, Sdcbp2, Sec61b, SERPINA3, Sft2d2, Sgpp1, Shroom1, Slc22a13, Slc25a32, Slc33a1, Slc4a5, Slc6a6, Smtn, Snx9,
Spats1, Spef2, Spink5, Spint2, Spry1, Sptlc3, Srd5a1, Srebf1, Ssbp4, Stab1, Stat3, Stat5b, Stx3, Taf9b, Tap1, TAS2R40, Tcta, Tex9, Thap1, Thsd1, Tle2, Tmem176a, Tmem176b, Tmem185b, Tmem209,
Tmlhe, Tnip3, Tnrc6a, Tom1l1, Traf5, Trim28, Trp53rkb, Ttc4, Ubash3a, Ufsp1, UGT2B28, Upk1b, Vil1, Vim, Vkorc1, Vma22, Vwa3a, Washc4, Wdr46, Wnt2b, Xbp1, Zfp128, Zfyve19, Zhx3, Zmym4,
ZNF205

Down-regulated or lower (300):
6430548M08Rik, Actg2, Acvrl1, Afp, Angptl1, Antxr1, Arhgap44, Arl4c, Asap2, Asb13, Atg3, Atp5mg, Atpaf1, Bltp3b, Bpgm, Bri3bp, C11ORF87, C14ORF2, C15ORF61, C17ORF75, C17ORF99, C1ORF111, C1ORF131, C3ORF62, C4ORF46,
Cadm3, Cadm4, Cadps, Capn5, Carf, Cbr4, Cd207, Cdc50b, Cdh19, CDK11A, Cebpd, Cfap57, Cgn, Chrng, Cldn16, Clk4, Coro6, Cplx1, Crppa, Csgalnact1, Csnk1a1, Ctsw, CXORF56, Cyth1, Dab2,
Dazap2, Ddx47, Ddx59, Dexi, Dnttip2, Dock9, Drap1, Drd3, Dus3l, Edc4, Efr3a, Eid2, Elavl2, Elp1, Eml3, Epas1, Etf1, Extl2, Fabp2, Fbxo22, Fbxw7, Fibin, Fiz1, Fkbp8, Fmr1,
Fn3k, Fndc5, Frs2, Fxr1, Gadd45a, Gcnt3, Ggnbp2, Gipc2, Gja4, Gls2, Gnl3, Gpat4, Gsn, Gtpbp3, Haao, Hipk4, Hnrnpk, Hoxc5, Hpgds, Hps6, Hspd1, Hyou1, Ids, Ifit2, Ift70b,
Igdcc3, Igfbp2, Igsf10, Il23r, Immt, Inpp5j, Insrr, Ints12, Ippk, Iqcb1, Irak3, Itm2a, Itprid1, Kcna1, Kcna2, Kcnab3, Kcnk1, Khdrbs1, KIAA1467, Kit, Klf3, Klhdc7a, Klhl11, Klhl38, Klhl7,
Klk14, Klrd1, Krt16, Krt32, Letm1, Lgsn, Limch1, Lin52, Lin7a, Lipa, Lipc, Lmnb1, Lpin3, Lrrc59, Mab21l3, Map3k10, Max, Mbd3, Med28, Mfap4, Mgst3, Mib1, Mindy3, Mmp10, Mrpl17,
Mrpl30, Mrpl53, Mrtfb, Mtch1, Naxd, Nckipsd, Ndufa10, Nefh, Nek6, Nfe2l3, Ngrn, Nipa1, Nipsnap1, Nmnat2, Nrg3, Nrn1, Nudt22, Ofd1, Onecut2, Opa1, Or13d1, Osgin2, Ostm1, Pabir2, Pard6a,
Pax5, Pcdha12, Pdha1, Pdhb, Pemt, Pex5l, Phf10, Pias4, Piga, Pisd, Pmel, Pnkd, Pou1f1, Pphln1, Ppp1r37, Ppp2r5e, Ppp6r3, Pptc7, Praf2, Prdx5, Psmb3, Psmc1, Pth1r, Pygo1, Rab11b,
Raly, Rexo1, Rgs8, Rhot2, Rhou, Ric8a, Rims1, Rnd1, Rnf145, Rnft2, Rnmt, Rrp1b, Rrp9, Sack1d, Scn1a, Sem1, Sephs1, Serpinf1, Sertad1, Sh3pxd2a, Sidt2, Slc12a5, Slc25a19, Slc25a25, Slc6a17,
Smad9, Smarca5, Smarcal1, Snapin, Sord, Spred3, Srm, Srpk2, Ssr4, St13, Stam, Stard6, Rp2, Susd2, Tank, Tbc1d5, Tbl1xr1, Tcap, Tktl2, Tmcc1, Tmed10, Tmed5, Tmem126b, Tmem177, Tmem25,
Tmem26, Tmtc2, Tmx2, Tmx4, Tnks, Tpi1, Tpr, Trim17, Trim37, Tsga10, Tsku, Tssk2, Ttc21a, Ttll7, Tufm, Tulp1, Txndc8, Txnl4a, Ubash3b, Ube2c, Ube2e1, Ube4b, Uhmk1, Uqcr11, Usf2,
Usp13, Usp19, Usp22, Usp31, Vldlr, Vps26a, Vps37d, Vwc2l, Wls, Xrn2, Ybx2, Yipf2, Yrdc, Ywhag, Zbtb38, Zbtb4, Zbtb42, Zcwpw2, Zfp462, Zfp526, Zfyve9, Zkscan3, ZNF23, ZNF707, Zranb1
